Disease: geleophysic dysplasia 2
Species: Xenopus laevis
Database: Alliance of Genome Resources disease annotations
Description: A geleophysic dysplasia that has material basis in heterozygous mutation in exon 41 or 42 of the FBN1 gene on chromosome 15q21.1.
Identifier: DOID:0111726
Synonyms: GPHYSD2
Parent terms: is a autosomal dominant disease; is a geleophysic dysplasia
Evidence codes: IEA electronic annotation

Associated genes (2):
- fbn1.L (fibrillin 1 L homeolog): implicated via orthology, IEA based on FBN1 (Hsa)
- fbn1.S (fibrillin 1 S homeolog): implicated via orthology, IEA based on FBN1 (Hsa)
